# porin activity (GO:0015288)

Organism: Rattus norvegicus
Source: miEAA, GO Annotations indirect mature

microRNAs (1):
- rno-miR-29a-3p
